Organism: Drosophila melanogaster
Source: FlyEnrichr library GO Biological Process GeneRIF
Set type: genes linked to the term through PubMed papers that mention both

Genes (10):
- Arf1 (ADP ribosylation factor 1)
- asrij (asrij)
- dpp (decapentaplegic)
- et (eye transformer)
- heix (heixuedian)
- His2Av (Histone H2A variant)
- htl (heartless)
- kn (knot)
- Pvr (PDGF- and VEGF-receptor related)
- ush (u-shaped)

Gene set: larval lymph gland hemopoiesis (GO:0035167)
